Organism: Homo sapiens
Source: Harmonizome dataset DisGeNET Gene-Disease Associations
Set type: disease
Association: gene-disease associations curated from genetic association studies
Measurement: genetic association by data aggregation from genome-wide association and other genetic association studies

Genes (48):
- ACE (angiotensin I converting enzyme)
- ASAH1 (N-acylsphingosine amidohydrolase 1)
- BDNF (brain derived neurotrophic factor)
- CALM1 (calmodulin 1)
- CALM2 (calmodulin 2)
- CALM3 (calmodulin 3)
- CAMKMT (calmodulin-lysine N-methyltransferase)
- CHGB (chromogranin B)
- CHRM1 (cholinergic receptor muscarinic 1)
- COMT (catechol-O-methyltransferase)
- CYP1A2 (cytochrome P450 family 1 subfamily A member 2)
- CYP3A4 (cytochrome P450 family 3 subfamily A member 4)
- DBH (dopamine beta-hydroxylase)
- DNMT1 (DNA methyltransferase 1)
- DRD3 (dopamine receptor D3)
- EDA (ectodysplasin A)
- FOXP2 (forkhead box P2)
- FTO (FTO alpha-ketoglutarate dependent dioxygenase)
- G6PD (glucose-6-phosphate dehydrogenase)
- GLI2 (GLI family zinc finger 2)
- HSPA9 (heat shock protein family A (Hsp70) member 9)
- HTR2A (5-hydroxytryptamine receptor 2A)
- HTR2C (5-hydroxytryptamine receptor 2C)
- IDE (insulin degrading enzyme)
- IGF2BP2 (insulin like growth factor 2 mRNA binding protein 2)
- IL18 (interleukin 18)
- IL1B (interleukin 1 beta)
- IL1RN (interleukin 1 receptor antagonist)
- IL2RG (interleukin 2 receptor subunit gamma)
- IL6 (interleukin 6)
- KRIT1 (KRIT1 ankyrin repeat containing)
- LEP (leptin)
- MCCC2 (methylcrotonyl-CoA carboxylase subunit 2)
- MLC1 (modulator of VRAC current 1)
- NDEL1 (nudE neurodevelopment protein 1 like 1)
- NOS1 (nitric oxide synthase 1)
- NRG1 (neuregulin 1)
- NRG3 (neuregulin 3)
- PAK3 (p21 (RAC1) activated kinase 3)
- PDLIM5 (PDZ and LIM domain 5)
- POMC (proopiomelanocortin)
- RTN4 (reticulon 4)
- SP1 (Sp1 transcription factor)
- SP4 (Sp4 transcription factor)
- TCF4 (transcription factor 4)
- TET1 (tet methylcytosine dioxygenase 1)
- TLR4 (toll like receptor 4)
- TNF (tumor necrosis factor)

Gene set: Chronic Schizophrenia
Link: https://www.disgenet.org/browser/0/1/0/C0221765
